Organism: Homo sapiens
Source: Enrichr library BioPlex 2017
Set type: proteins that physically interact with the named protein or belong to its complex
Resource: http://bioplex.hms.harvard.edu/

Genes (22):
- SYNC (syncoilin, intermediate filament protein)
- CCDC120 (coiled-coil domain containing 120)
- MIPEP (mitochondrial intermediate peptidase)
- CCDC183 (coiled-coil domain containing 183)
- KLHL36 (kelch like family member 36)
- TIAL1 (TIA1 cytotoxic granule associated RNA binding protein like 1)
- CAPN1 (calpain 1)
- GAN (gigaxonin)
- BAZ2B (bromodomain adjacent to zinc finger domain 2B)
- NEFH (neurofilament heavy chain)
- ERGIC1 (endoplasmic reticulum-golgi intermediate compartment 1)
- BFSP2 (beaded filament structural protein 2)
- GJB7 (gap junction protein beta 7)
- VIM (vimentin)
- VSIG8 (V-set and immunoglobulin domain containing 8)
- PRMT8 (protein arginine methyltransferase 8)
- GFAP (glial fibrillary acidic protein)
- RSPRY1 (ring finger and SPRY domain containing 1)
- MAB21L2 (mab-21 like 2)
- NEFM (neurofilament medium chain)
- VWA3B (von Willebrand factor A domain containing 3B)
- BMP1 (bone morphogenetic protein 1)

Gene set: INA
